PPP1CA
Homo sapiens, Harmonizome dataset MSigDB Cancer Gene Co-expression Modules

protein phosphatase 1, catalytic subunit, alpha isozyme. The protein encoded by this gene is one of the three catalytic subunits of protein phosphatase 1 (PP1). PP1 is a serine/threonine specific protein phosphatase known to be involved in the regulation of a variety of cellular processes, such as cell division, glycogen metabolism, muscle contractility, protein synthesis, and HIV-1 viral transcription. Increased PP1 activity has been observed in the end stage of heart failure. Studies in both human and mice suggest that PP1 is an important regulator of cardiac function. Mouse studies also suggest that PP1 functions as a suppressor of learning and memory. Three alternatively spliced transcript variants encoding different isoforms have been found for this gene. [provided by RefSeq, Jul 2008] (NCBI Entrez Gene Database, 5499)

Link: http://www.broadinstitute.org/gsea/msigdb/cards/MORF_PPP1CA
Set type: co-expressed gene
Association: gene-gene associations by co-expression of genes across collections of microarray samples
Measurement: gene expression by microarray or RNA-seq

Genes (169):
ANP32B, AP1B1, AP2M1, AP2S1, ARF3, ARF5, ARHGDIA, ARPC1B, ATIC, ATP5F1C, ATP5MF, ATP5PD, ATP6AP1, BANF1, BBLN, BCAP31, BLOC1S1, BUD31, CANX, CBX3, CCT2, CCT7, CDC123, CDIPT, CFDP1,
CLTA, CNBP, CNIH1, COIL, COPE, COPS5, COX4I1, COX5A, COX5B, COX6A1, COX6B1, COX6C, COX7A2L, CSNK2B, CTBP1, CTCF, CYC1, DAP, DCTN2, DDX49, DNPEP, DRG1, EEF1D, EIF3C, EIF3K,
EIF4E2, EIF4H, ELOB, ELOC, ENSA, ERP29, ETFA, FAM120A, FIBP, GABARAPL2, GANAB, GATD3, GGCT, H2AZ1, HARS2, HDAC1, HDGF, HMGN1, HNRNPA3, HNRNPAB, HNRNPC, HNRNPUL1, HSBP1, HSD17B10, HSP90AA1,
HSPD1, JTB, KARS1, KHDRBS1, LSM3, LYPLA1, MBD4, MBTPS1, MDH1, MRPL9, MTDH, MYL12A, MYL12B, NDUFA1, NDUFA2, NDUFS1, NDUFS3, NDUFV1, NEDD8, NONO, PARK7, PCLAF, PDAP1, PDCD6, POLE3,
POLR2G, POLR2I, PPM1G, PPP1CA, PPP1R7, PPP2R1A, PPP6C, PRKAR1A, PRMT1, PSMA3, PSMB1, PSMB2, PSMB4, PSMC1, PSMC3, PSMC6, PSMD7, PSMD8, PSMD9, PUF60, RAD21, RAD23B, RALY, RAN, RBMX,
RER1, RNF6, RPL36AL, SEM1, SET, SF3B2, SKP1, SLC25A3, SMARCD2, SMG7, SNRPD2, SNRPE, SNRPG, SOD1, SRP9, SRSF3, SRSF9, SSR2, STARD7, STOML2, SUMO1, SUMO2, SUMO3, SYPL1, TAF11,
TBCA, TECR, TMBIM6, TMED2, TMEM147, TRIM28, TUFM, TUG1, UBA1, UBAP2L, UBE4A, UQCRB, URM1, UTP18, VCP, VTI1B, YWHAB, YWHAZ, YY1
